Disease: Hereditary, Type VII, Motor and Sensory Neuropathy
Species: Homo sapiens
Database: DisGeNET, all sources
UMLS: C0019816
Class: Disease or Syndrome

Score 0.3 or more (6):
- EGR2 (early growth response 2)
- MPZ (myelin protein zero)
- PMP22 (peripheral myelin protein 22)
- RFC1 (replication factor C subunit 1)
- AMACR (alpha-methylacyl-CoA racemase)
- PRX (periaxin)
